Relations of Homo sapiens ASB13 in MSigDB transcription factor motif sets, through Pathway Commons

ASB13 has its expression controlled by HNF1A; LEF1.